Organism: Homo sapiens
Source: GTRD 20.06 (part 15 of 16)
Method: at least one ChIP-seq meta-cluster of the factor in the promoter, -1000 to +100 bp from the transcription start site

Bound genes, continued:
AP000943.1, VASP, FAM13B, SECISBP2, ENSG00000255575, TXNDC12-AS1, AKAP9, ENSG00000258741, H3P13, RNU6ATAC32P, RN7SKP103, SMYD3, CABP1, ENSG00000255445, RPS15AP7, LOC124900540, FLNC, SLC12A8, AF131215.4, MAP3K4, AL021578.1, ZDHHC17, RPL22P3, AC007673.1, ZNF316,
ENSG00000276418, FAM120A, SLC6A2, ICAM5, LYPLA2, AC092354.1, XKR4, FER1L6, ENSG00000278965, ENSG00000268407, TAB1, AC067969.2, EYA4, MROH3P, RNPC3, PAK2, AC015911.2, ENSG00000215120, RN7SL26P, MIR34AHG, GALNT3, FEV, AC006213.2, CHRNA9, ENSG00000260340,
NKAIN2, AC100793.2, AL121820.2, INPP5F, LOC102723536, SUCLG1, ENSG00000270714, LINC02173, ENSG00000276019, ENSG00000270252, AP1B1P1, RNU6-651P, ENSG00000277971, ENSG00000233639, CCT5P2, ASH1L, TIAL1P1, ENSG00000236698, ABHD8, KRT79, ENSG00000283084, ENSG00000280061, IL22RA1, MRTFA, HAR1B,
CLEC19A, AL133243.3, RNA5SP90, WDR53P1, ENSG00000196593, LINC02710, AL357936.1, PWP2, ENSG00000283657, ENSG00000232200, LINC03129, CREM, RPS4XP18, GPR171, PYCR1, RELCH, GPX1, AC078795.1, RPS2P6, LOC124901861, RAB29, AC008669.1, RN7SL621P, ENSG00000279363, ENSG00000258571,
ENSG00000279068, ENSG00000271443, CYLD-AS1, SEC61B, AC034187.1, AGO3, AC027801.1, ZNF385D-AS1, ENSG00000234983, DCTN1, ENSG00000270067, AC011611.2, NOMO3, AC087289.5, ANKRD17, MYO1D, LOC105369308, ENSG00000261635, ENSG00000214525, TADA2B, ATP6V0E1, FOXR1, ENSG00000267497, MIR9-1HG, AL583803.1,
LOC100422188, ENSG00000220131, RNF180, LINC01169, GUCA2A, PAX8, DCC, LINC02243, ANKFN1, AC025259.1, MIR641, KDM3B, ZNF25-DT, ENSG00000280299, AP002802.1, AC103987.2, ISCA1, CTNNA1, SOX2-OT, NHLH2, LGI4, NGF, NAP1L4, ENSG00000226942, MIR3688-1,
ENSG00000258404, SMG1P1, GABRA1, RNU2-66P, RPL31P25, RPL3P7, CYP3A4, ENSG00000271049, AC005042.2, CYP2G1P, RPS2P7, AC026474.1, LOC124900267, ENSG00000279683, ENSG00000281248, ASAP3, GALK2, TAF1, LINC01961, PCBP1, RAI14, MYOM2, ADAR, ENSG00000219150, ZNF394,
LOC101928253, ENSG00000259246, SPART-AS1, ZDHHC2, ZNF184, ENSG00000257687, ENSG00000279530, ENSG00000249207, RNU6-854P, PLEKHM3, ENSG00000263219, SIGLEC15, CEMIP2, ENSG00000271490, TGFBR3L, RPS29P20, ENSG00000229976, ENSG00000254332, ENSG00000276530, CFAP20DC-AS1, LINC02519, ENSG00000232369, CERT1, AC100786.2, DCHS2,
TMEM123, LOC124900493, AC005224.1, LOC105373373, USP33, ADAMTS20, MCHR2-AS1, AL691420.1, AL596442.2, ENSG00000235105, DZANK1, AL158151.4, TYW3, AC005096.1, MIR181A2HG, ENSG00000168746, ENSG00000237451, DNAJB11, IDI2-AS1, ENSG00000271340, TBC1D2, JMJD4, SNORA71D, RNU7-97P, RTP3,
MAP6, RNF224, KPTN, TAS2R18P, LTC4S, C10orf95, AC073912.2, ENSG00000235522, FFAR4, FBXW5, ENSG00000213608, Z97353.2, LUC7L3, LOC100128093, RNA5SP201, OR5BA1P, AC008154.2, MEA1, LINC03235, ZFP91, TBPL2, IL33, ENSG00000262691, FOXG1, ENSG00000283512,
ENSG00000223899, FILNC1, AC090213.1, TTLL13, ENSG00000240766, DMTF1-AS1, ENSG00000277460, AL358075.1, ENSG00000244541, KIF21B, HCAR3, AL445218.1, DNAJC19, CPN1, DLX6, SAYSD1, ENSG00000255872, AC064874.1, ENSG00000255368, ENSG00000230289, ENSG00000235237, ENSG00000145835, ENSG00000236643, TNRC6C, GSE1,
AC116035.1, PFDN6, ENSG00000258197, ENSG00000214111, ENSG00000271949, HBAP1, PLEKHH2, LOC105372725, AL021807.1, NPPB, COL6A2, AC079414.1, TMT1B, RASGRF1, AKAP19, HMGCR, RGPD2, PDE7A, RN7SL166P, ENSG00000281721, AL133304.2, ENSG00000256378, NANOGP8, VMO1, USP6NL,
FOSB, GLI2, EIF5A, LOC375196, ENSG00000254103, ENSG00000253415, ENSG00000237000, ENSG00000267582, POLR2H, TRBV29-1, ENSG00000279273, ABCG4, ENSG00000260440, GOLGA2, CDK5P1, ENSG00000248120, OR1AB1P, ENSG00000258352, AC010333.3, LGSN, ELN-AS1, PFKL, ENSG00000267241, AC016738.1, RNU6-519P,
ENSG00000218313, AC068473.5, MIR4274, GRIK2, EYS, RNU6-1095P, RNU6-249P, GARIN3, COL11A2, ENSG00000275630, KRTAP4-8, PDE3A, RNU6-1338P, ENSG00000271362, JUND, QRSL1P3, OR5M3, FAM241A, TRIP12, ENSG00000225336, NDUFB4P3, ENSG00000224093, LOC101927269, PARP10, ENSG00000257649,
RNGTTP1, AC010422.2, SLC14A2, ENSG00000230953, RNH1, HTR3D, ENSG00000234767, AL157400.4, SNORA40B, ZSCAN16-AS1, VPS26C, FBXL3, LINC02231, ZNF239, WFDC10A, ENSG00000226683, ERBB2, IL17RA, RN7SKP140, MLANA, RPL17P14, LRCOL1, AC078789.1, C10orf67-AS1, AC025437.5,
ENSG00000235497, KLHL10, ENSG00000260782, AC004542.1, LMBR1L, LYPLA1, ENSG00000280333, RNF19A, GSTO1, ZC3HAV1, SARAF, RNU6-8, MTND2P41, SETDB2, PHPT1, RRP1, VIPR1, AP000907.2, NCKAP5L, FXN, NIPAL2, ARPC3, CELF2-AS2, OR5S1P, BIRC2,
AC020900.1, ENSG00000278531, PLEKHD1, FICD, ENSG00000276067, MAP1LC3B, AC006482.1, ENSG00000248693, SPINT1, ENSG00000249287, ENSG00000213212, RNU4-25P, AL590438.1, ADAMTSL3, POLD2, SCRN3, SIDT1, AC010913.1, AC110285.6, AC026780.2, NOX4, ZFAND3-DT, CHN1, CDHR5, ENSG00000264324,
ENSG00000229815, SFRP1, AC104445.1, MIRLET7D, DNAJB6, FAAH2, PKD2, ENSG00000260093, GAPDH, LINC02148, FRK, AC005480.1, LOC124900187, AC005154.4, ZKSCAN4, LINC01426, WAPL-DT, ARHGAP44, NDFIP2-AS1, AP003170.4, P4HA1, ALPG, AC124045.1, GCGR, ENSG00000256372,
TNNT3, MIR518A1, LOC110467522, FTSJ1, RN7SL711P, CASC18, MIR941-3, POU3F2, TMEM140, SOST, ENSG00000259687, TMEM114, SNRPC, PATJ, COX4I2, KDM8, SNORD114-9, LOC101927793, ENSG00000251184, DMRTC2, RNU4-55P, SUN2, PHF21A, INO80B, RPTN,
AC104389.2, LOC124903417, RNU6-346P, RAB3B, ENSG00000233661, OPTN, DRC11, PRM2, MIR6715B, PLS1, FAAP20, GAST, AC090774.2, TLDC2, UBE2D2, EIF2AK2, RNU6-788P, LRTM2, LENG9, TPRG1-AS2, AC015878.2, ENSG00000236035, ENSG00000272693, AL009181.1, ZNF213-AS1,
TMOD2, RETREG2, LOC100419154, PAX9, AL359979.1, RPL27, LINC00662, AC005993.1, AC004466.3, MICOS13, MRGPRX8P, AC106052.1, ENSG00000280431, PPP1R35, AC104083.1, AP005203.1, C2CD4B, CFAP263, WDCP, ENSG00000232768, CETN1, RN7SKP168, IGHJ1, RPL7, TMEM253,
AC025271.3, LINC01239, ENSG00000214288, AL137246.1, CBX4, AL160004.1, RN7SL11P, PHF20, CFAP68, ENSG00000271608, KCNJ10, ENSG00000253695, ENSG00000213612, PRKAR2A, MARS1, NDUFAF4, AC009522.1, PHACTR3-AS1, B3GAT1, EIF2S3P1, LINC02643, LOC340512, ENSG00000278589, LINC00869, ENSG00000232334,
NKILA, NOVA2, ENSG00000248539, RNU7-13P, NDUFS7, SIAH1, KAT2A, AC004520.1, MYOD1, ENSG00000232121, RBX1, ENSG00000267620, RALBP1, SLC36A3, LOC105372107, TACR1, RPL35AP30, CNOT7, ENSG00000279663, PAQR3, TCL1B, AL442071.1, AC010175.1, KRTAP10-4, HAUS3,
LOC105379301, ENSG00000235514, TAF9B, TNFRSF17, WASHC2A, ENSG00000259380, ENSG00000249489, NMT2, DAAM1, AC005550.1, AL645608.7, LINC02273, ENSG00000258653, COA6, COPS7B, SFRP4, ENSG00000271741, LOC100420116, ENSG00000114374, ZNF280A, ZNF460, ENSG00000248278, ENSG00000275038, SEPTIN4-AS1, MIR103A1,
RHNO1, AC243585.1, ENSG00000225981, CLCN4, RNA5SP478, TAGAP, MON1A, TTC9C, RN7SL341P, ENSG00000237027, ENSG00000203546, RPL23AP82, AC004241.3, AC005256.1, PTMA, JMJD1C, ENSG00000250684, DCLK1, UQCRB-AS1, SDAD1P1, B3GLCT, ATP5PBP1, OOEP, ZNF317P1, SERPINH1,
CROCCP3, SUPT5H, LINC01895, ENSG00000258828, CALHM5, ENSG00000263212, ENSG00000260455, ELOCP24, ZNF800, ENSG00000242180, WNT6, ENSG00000234017, PPP1R27, DRD1, HSD17B1-AS1, AC125603.1, ENSG00000230434, AC245052.1, MIR548AL, ENSG00000277977, SNRPCP14, LINC01499, TBX4, ENSG00000230634, NDN,
RNU6-90P, LOC105374974, PTGES2-DT, LOC101930041, AC068987.1, AP002439.1, GBP2, ART5, ENSG00000226477, AC007292.2, PEG13, AC012291.2, RNA5SP182, APCDD1L-DT, CUEDC2, ENSG00000280194, MIR4291, LOC100420680, ENSG00000251604, MIR769, ENSG00000268992, RNA5SP334, CASTOR3P, FNTA, AC129510.1,
CCR6, DEXI, ENSG00000213655, RPL7P36, AC004231.3, CDC5L, RNU6-263P, ENSG00000231584, SKP1, KRABD3, ENSG00000248286, TM4SF19-AS1, HTR1B, TMEM51, DDX50, ENSG00000226695, NUP205, AC005837.4, ARMC5, RNA5SP412, ALYREF, ENSG00000213697, AC025283.2, COQ6, AC106791.2,
ENSG00000271855, LOC124902694, H3P30, MIR148B, AL646090.1, RHOBTB3, RCOR3, CD2, ENSG00000280059, ZNF155, RNU6-1008P, Z82202.1, ARF6, SERPINB6, LINC01235, ENSG00000197882, SLC22A8, C3P1, ENSG00000225906, NAGPA, TMEM229B, ENSG00000226226, PCDHGA1, KRTAP9-10P, PGAM1P13,
LINC02202, ADAMTS16, HDAC2, SYNRG, RHOT2, PRDM16, TEX22, TMPRSS13, RNU4-30P, ENSG00000238344, IGFBP5, MTND4P16, SNORA64, RING1, ENSG00000225463, ENSG00000225392, ENSG00000280120, SLC29A1, EDDM3A, AC069120.1, SRP14-DT, LIN28A, LOC105370409, UBE2A, LINC00457,
AC066613.1, CYKILR, NT5E, AC005899.3, RAB1A, MIR548AU, ELOBP4, METTL9, SLC25A41, POU5F1P6, TRIP11, ENSG00000271071, RNA5SP366, AC027796.1, ENSG00000280389, ADAMTS7P3, CHEK2, CLUH, ENSG00000237797, C1S, SLC25A51P2, CIMIP5, KAT8, ENSG00000258552, MIR133A1HG,
ITGAX, ENSG00000251775, AC104623.1, TMEM232, HIC1, ALKAL1, AC103808.1, FPR3, RNF14P4, MT-TE, RNA5SP347, RENBP, ASCL4, LOC101927018, TSPAN32, PDCD6, ENSG00000228108, KCNIP4, COL9A1, RNF25, PSMC1P12, KRT18P23, ENSG00000251411, ENSG00000261333, AC006547.3,
SNAPC4, CPEB1, HECA, ENSG00000228810, TBC1D17, AL031768.1, AC025423.1, NRSN2, KRTAP5-10, BPHL, SUMO2P5, DCUN1D3, AL031665.2, LOC112268411, SFMBT2, CYP2W1, ENSG00000255916, MYLIP, BCAR4, ZSWIM5, LINC01583, ADAM20P3, ENSG00000232832, METRNL, TRIML2,
ENSG00000257137, ZNF534, LINC02011, ENSG00000232887, AL138690.1, GPR55, ENSG00000229672, GHET1, AL357054.4, EDDM3B, ENSG00000259637, ENSG00000238108, SULT1C2, FANCI, TRABD, FTOP1, CHMP1B, LRFN4, SLC2A4, WDR86-AS1, ENSG00000241767, ENSG00000254730, AC084855.1, SVIL-AS1, ENSG00000224162,
NADK, SPIN4, FIGNL1, IGFL2-AS1, ADAMDEC1, HOXC-AS2, CNDP2, AP003306.2, DDX27, EEF1A1P20, LY6G5B, AL590302.2, LOC107986281, AL157359.2, LOC100128052, EVI2B, RPS17, ENSG00000234664, RPA3, TECR, RPL7L1P12, ENSG00000279679, IDE, MYO1D-DT, KAZN,
ENSG00000213250, SLC29A2, TMEM184B, ENSG00000224086, AL590609.3, COMTD1, LOC101926907, ENSG00000249771, RABGEF1, AC026688.2, ENSG00000267188, PPEF2, PSMG3, AL591767.1, AP006621.1, FTLP12, ENSG00000253821, RNU4-81P, PIGC, MRGPRX7P, PXN-AS1, RPL9P12, AL392083.1, RN7SKP190, LOC122526780,
GFAP, AC002056.2, ENSG00000216859, AC010335.1, ECSIT, IGDCC4, AC125807.2, ISL1-DT, ACP6, LELP1, PNPLA4, CAAP1, ANKFY1, AC092718.4, COG4, AC012317.1, LOC124905065, SYT14, ENSG00000231300, PLA2G4D, SLC66A3, ZNF232-AS1, RNU7-21P, IGLVV-66, PDLIM5,
RPL7P1, ZKSCAN8, TRAF3IP2, SMPD1, ETFB, ST8SIA5-DT, SYF2P2, RN7SL546P, RPS2P10, RPL10P3, OR5AU1, OR7E36P, DIO2, RPL38, RNU6-1236P, TTC6, MIR567, ENSG00000253213, AC020980.1, SNTB2, LOC105376219, MYLK3, ENSG00000275001, ENSG00000219928, TIMM8B,
LOC102724710, LOC124903094, TMEM30A-DT, DAZAP1, FXYD1, ENSG00000231793, RNA5SP345, ENSG00000225640, ACSF2, DDX60L, LINC02997, MMEL1, ZNF516-AS1, NBR1, ENSG00000187988, ENSG00000235685, ELAVL2, TIMM17A, RBBP4P3, CDK15, ZNF652, LOC124900344, ENSG00000215296, FIRRM, ENSG00000215909,
B3GNT6, LOC105369187, BLVRB, KLLN, TP53INP2, AC147651.3, MIR3199-2, APOBEC3A, CXXC1P1, PSD4, COPG2, VN1R18P, ZNF732, EVI5, ENSG00000271598, ZCCHC9, TMEM130, PPIL6, MRPS25, ASB15, AC079298.2, SDE2, ENSG00000258948, LMNTD1, DAOA-AS1,
ENSG00000276991, DSCAM-AS1, TRAJ31, ZNF622, FRYL, KIF12, RN7SL372P, U2SURP-AS1, DONSON, SAMD3, LBR, AC026320.1, HIBCH, ENSG00000267597, RNU1-133P, KLHL15, HNRNPR, DOCK4, DYNLT4, ENSG00000213783, MIR6090, ELAVL1, SLC41A3-AS1, H1-0, ENSG00000267314,
PUS10, MRPS7P1, ENSG00000219553, AC091544.7, ACAP2, TIMP1, DTWD2, MYO1C, TMEM147-AS1, ENSG00000278963, ENSG00000268455, AC007639.1, SALL1, ENSG00000270441, PLCE1, KCNG2, CCDC89, PDCD6IP, RAD17, ENSG00000233487, NUP88, C1orf146, AP000997.3, RNU6-657P, AC090164.2,
OCIAD2, ETV3, IL18RAP, IFT38, DHX35, PDSS2, ENSG00000231398, RPL18A, ZSCAN21, LRP1-AS, ENSG00000270695, RPS26P19, RNU5A-1, TTC5, ZFP36, RNA5SP497, CHRNA1, POLR2J4, AC092720.1, ENSG00000236942, ENSG00000280166, ASB13, AC012254.3, GVINP1, ANXA8,
ENSG00000240751, DGKZ, AC245100.1, ENSG00000279650, INHBC, ENSG00000214999, OARD1, AFF3, ENSG00000278991, ENSG00000255439, PHLDB3, HMGB1P44, LINC00499, ENSG00000254297, VWC2L, AC007493.2, AC091564.6, LRPAP1, SNORA17A, HDHD2, AC233992.3, RN7SL625P, CT62, MARK2P12, MIR548AP,
LINC02841, ENSG00000265460, ENSG00000242073, RPL26P28, TTI1, ENSG00000235833, AL355810.1, SZT2-AS1, CCDC3, PUS1, SUPT16HP1, ENSG00000236555, MIR124-1HG, KDM1A, RHPN1, SLX4, CETN3-AS1, AC019270.1, AC009965.1, ENSG00000237609, DRD5, AC087854.1, AC009166.1, RPP40, FAM21EP,
CD209, ENSG00000253964, IRAK2, SEC31B, BNIP3P37, FABP5P13, ENSG00000239917, AC008115.2, ENSG00000248568, HMGB3P14, FAM30A, ENSG00000259273, PERP, AC020765.2, MANEAL, RPL7P7, ENSG00000226779, ENSG00000230216, RN7SL381P, NOP16, ENSG00000236939, SMIM5, AL136164.1, ENSG00000249590, DPPA3P6,
EPHA6, AC018558.2, ENSG00000279275, ENSG00000259452, SYCE1, ERICH5, CT83, MIR301B, TRPV6, CEMP1, IRF2BP1, USP6, PRDM11, IGHV5-78, AC092849.2, LINC01751, NRIP3-DT, RIPPLY3, KRT5, RPL7AP7, ENSG00000278104, PHC2, PLP2, PLEKHG2, AC092159.3,
AC027097.2, LINC02980, TMEM198B, PDE6D, RNU6-1016P, AC010325.2, LOC107985535, ENSG00000272677, ZNF318, AC087752.4, SLX9, WWC3, KRT16, RN7SL684P, GANC, GPR107, FOXN3-AS2, NUP50, AC008406.1, PARP12, COPS3, OR13C7, KCND1, THAP7-AS1, AC103564.1,
CDIN1, SRMS, NDUFB4, BAHCC1, SEC24C, ENSG00000279140, ENSG00000271404, HSPA12A-AS1, LINC02076, DUSP14, MIR4433A, ENSG00000224911, ADA, ENSG00000197670, ENSG00000267583, AC009154.1, ENSG00000272869, ENSG00000279771, SNORA38, TXN2, AP005062.1, CSNK2A2, HINT2, RPL7AP48, ATXN2,
MT-TH, ATP13A2, IL20RA, ENSG00000279940, MAPT-IT1, RNU7-143P, LOC101928525, ENSG00000234136, ENSG00000254762, BCAS3-AS1, ZNF672, MKLN1, OPTC, AC025871.2, ENSG00000251584, ENSG00000235095, RCBTB2, DVL2, AC108467.1, TBC1D24, LOC105370645, MTND2P7, MKRN1, SAMD14, PPM1K,
SLC12A2-DT, GPR162, RPS6KA2-IT1, ENSG00000230939, LINC01989, PACRG-AS1, AP002856.1, ENSG00000232735, ENSG00000267402, LOC284798, AC130371.2, ACMSD, SMIM14, ENSG00000235525, RNU6-288P, AL138955.1, RPS6P17, ZWINT, ENSG00000265982, PDGFRB, CEP162, UNC13D, WDSUB1, THRA, RNU6-711P,
SRP14P5, STK32A, AL354984.2, ASAH1, RPLP0P2, ENSG00000266708, RPS2P29, AC008805.2, RNA5SP109, AC026356.2, AC003991.1, SDK1, NDUFAF7, DHRS9, CHP2, RPSAP43, RN7SL474P, CES3, ANKRD35, MT-ND5, RNA5SP203, ENSG00000268803, RN7SL585P, KLF2-DT, NIF3L1,
CXCL5, OSBPL6, PLTP, FST, HPGD, SMYD4, ENSG00000185960, AC093248.1, EIF2AP2, ENSG00000235988, EDC3, ABCC6P2, AC087286.1, AC005046.1, NKX1-1, CDK8, ART1, ERICH3-AS1, AC092725.1, ENSG00000252804, OR11K2P, ENSG00000229505, DRC8, LINC00533, ENSG00000255819,
MYOCD, LINC01562, EHD4-AS1, LOC100128334, TSPAN7, ENSG00000254465, ENSG00000273997, ESPNL, AC015849.3, RN7SKP73, IGLV2-23, ZNF473-AS1, ENSG00000266920, AC074389.3, H2AC13, ENSG00000234025, LOC101927661, ENSG00000227245, AL132656.3, SSNA1, ENSG00000239280, LINC03103, ENSG00000265401, ANKHD1-DT, ENSG00000234863,
RNU6-66P, CDK3, NQO1, RPS2P30, LOC124900419, HRC, TMPRSS7, RNU6-607P, TBCA, AC009093.4, Z97653.1, TMEM204, EXTL2, RNU6-1176P, CEACAM1, EMP1, MIR4645, ENSG00000254702, HMGN1P13, LINC00687, PKNOX2-DT, ENSG00000259461, DHRS4, ENSG00000253665, GPR166P,
CALHM3, TNS1-AS1, ARMCX2, ENSG00000258117, C14orf132, CDH4-AS2, AC087672.1, CPA3, MAD1L1, TATDN2P1, SNORA72, DSEL-AS1, ENSG00000240108, SMARCA4, MIR517A, AC010654.1, BTG3, NR1D1, RPS11P2, MAFG, AADAC, RN7SL519P, AC084365.1, AC083801.2, ENSG00000257390,
CDK6, ARID4A, ENSG00000159216, ENSG00000256494, ENSG00000279025, ENSG00000240338, MRPL9, RN7SL608P, CYP2A7, ZNF200, SSR4P1, PCDHGB4, TOMM20, RPL34P7, FUT5, OR52K3P, ENSG00000265262, ENSG00000237279, AC004702.1, LOC105369306, ENSG00000254502, MORN2, AC091917.2, BCL9L, AC024884.2,
PRR5-ARHGAP8, TRBV6-3, AC073333.1, DCLRE1C, OVOL1-AS1, PCDHGB1, LOC105374769, BEGAIN, MIR4682, RNU6-316P, SNORD35A, MRPL40, KRT18P14, PTRH1, AC025165.4, SOCS2, ZNF768, IFNAR2-IL10RB, LINC00269, ENSG00000166848, ENSG00000232830, SLC5A7, COL21A1, AC027243.2, ENSG00000256077,
EIF6, ENSG00000279796, MUC5AC, RASSF5, ENSG00000237897, RNU6-113P, GIN1, ENSG00000279930, MTSS2, PTPN3, CAPZB, PLPP6, TNFRSF18, CCDC13-AS2, RNU6-1300P, FCRLB, LEF1-AS1, CLASP2, RNU2-8P, AC016556.1, LTK, AC021979.1, KLKB1, TNNI3, DMRT2,
MIR185, ACBD3, ENSG00000278382, AC010205.1, RN7SL353P, RNU6-828P, UBE2Q2, ENSG00000253963, IFI27L2, BNIP5, ENSG00000273444, AC241644.1, RPS20P15, CTC1, CIART, DBF4B, AP4M1, AL137002.1, CLC, DNAH17, FOXRED1, OGT, TEX52, SLC38A9, ZFHX4-AS1,
ENSG00000257087, ENSG00000228045, ABI2, AC087501.3, ENSG00000258511, ENSG00000259867, LY75, SNX32, AC007336.2, DIPK1B, PGAM3P, CFAP20, ARMCX3, ENSG00000226912, APPL1, NGDN, EHF, CCDC162P, MPLKIP, MIR4491, PCOLCE, TNS2-AS1, ENSG00000229435, LOC101926956, LY9,
ZNF391, ENSG00000243058, GPR39, AC068672.1, TMEM151B, ENSG00000235113, HS3ST5, NCAN, AASS, IRS2, ENSG00000224672, TIMM50, JAK2, LOC100287290, TAS2R16, PIANP, PGA3, CD99P1, SLC25A1, CAPN10, ENSG00000250564, AC004584.3, VANGL2, ENSG00000236018, SH2D4A,
ENSG00000255968, HNRNPMP2, SDCBP, AC107463.1, QPCT, ZNF415P1, RNU6-204P, ATOH7, TSLIG1, ENSG00000267472, NLRP14, SPINK13, ENSG00000253237, CELF2-AS1, FGR, ENSG00000249727, SDHAF3, AC034234.1, PRPF38A, C20orf96, ZFP36L1, COL18A1, ENSG00000279937, PTGIS, RCC2,
ENSG00000256966, PTPN12, TARS1, ENSG00000280140, AC005013.1, NEUROD4, ENSG00000226386, AC055717.2, ENSG00000227776, ENSG00000248461, WDR35, ENSG00000273189, AL160408.2, ZNF37A, RPL21P106, AC073263.2, MRFAP1, TXLNA, TAMALIN, AKTIP, TNPO1P1, ENSG00000226314, IL6ST, LIN28B, RNU7-105P,
TMEM14B-DT, RPS17P6, MMP28, MINDY1, PHF10, ENSG00000258557, ZNF816, XIAPP3, ULK4, RBM47-AS1, ZNF774, ENSG00000267184, SLC7A11, EDAR, RNU4-83P, LOC101929473, CFAP95, LGR4-AS1, ELP3, TM9SF1, SPRYD3, LINC01361, RNU4ATAC12P, ENSG00000261717, PCGF3-AS1,
ENSG00000228380, CDCA3, AL445223.1, AP000915.1, LINC02139, ZDHHC12, HCG15, OR10K1, ENSG00000277468, CR1, LOC105371508, MIR4464, AL022157.1, ENSG00000257599, TMSB4XP4, AC120024.1, AL008636.1, ENSG00000224896, SCN2A, NANS, AC093382.1, ENSG00000235822, HCG27, PRKAB1-AS1, ENSG00000238110,
AC084116.1, DNAH2, AC010997.3, MIR3131, CDADC1, LRRFIP1, MIR3663, IL1R1-AS1, COL5A2, GTF2H3, SNORD115-23, ZNF295-AS1, SIGLEC6, ENSG00000271707, AC005779.2, AIRE, TMEM106A, RN7SL60P, AKAP13, TATDN1, IL27, AC079163.1, GPR3, ENSG00000283269, ENSG00000250574,
MT-TT, ENSG00000248337, DNAJC5, PPM1H, ENSG00000279579, ENSG00000267165, ZNF765, PEX2, ENSG00000257146, AC016526.4, AL137024.1, OR10G6, RNU6-1191P, ALDH3B1, PRADC1, LOC105371009, MYL12A, ZNF219, ENSG00000218073, ENSG00000278180, LIX1, SURF1, AC006504.7, ENSG00000250496, ENSG00000273800,
PDGFA-DT, GRIK4, AL031429.2, AC068675.1, RN7SL446P, PTDSS2, TMEM65, ENSG00000278985, CDH1, SAMD11, RNF13, AC005695.2, TPM3P9, LOC105371062, ENSG00000280132, SPESP1, SGPP1, TMEM274P, NR2E3, LOC124906685, ZNF582, ZNRD2, TMEM209, ENSG00000258570, ATOX1,
AC116348.1, TOP1MT, ENSG00000219392, LINC01303, SNRNP40, PDCD6IP-DT, LOC101060035, NDST3, AQP8, ENSG00000218586, RNA5SP92, ENSG00000254952, MICOS10, ABHD17C, AUH, AC005597.1, SPC25, SERINC3, LIG3, COX6CP5, ENSG00000279993, ENSG00000269139, ENSG00000213763, AC119427.1, MADCAM1,
AC091271.1, LINC02893, AL162511.1, FLJ40288, CLIC2, ENSG00000259869, FAT2, SPATA2L, ENSG00000236717, GALNT2, OR11G2, ENSG00000229221, MANEA, ZSCAN16, WDR41, BCL3, MRPL10, ADAM9, TECPR1, SFXN1, MIRLET7E, KIF1A, ACYP1, ZNF703, CERS3,
DTNBP1, ENSG00000271180, HOXB5, RRN3P3, AL359232.1, AK7, FAM239A, GPRIN3, PRR5, ENSG00000279330, LINC01144, ENSG00000232970, RNU6-173P, CD22, LINC02080, BPIFB2, ENSG00000198948, LOC124900295, ENPP3, CCDC74A, MIR4770, ENSG00000226803, HTR4, NT5DC4, AC084018.1,
LINC02307, AC090772.2, ENSG00000219190, NKAPD1, MED13, HS6ST1, MORC2-AS1, ENSG00000182621, BCAR1, ENSG00000213885, ENSG00000231755, PRMT1, ENSG00000234350, LOC124901990, RN7SKP213, CEBPB-AS1, GCOM1, AC129915.3, GET3, PGPEP1L, ZFR2, MIR4281, STUB1-DT, ENSG00000256356, AC117498.1,
UPP2, AP000777.2, PARVG, EFCAB7, UPK3A, ENSG00000272407, CYP51A1, ENSG00000269118, ERRFI1, CRTC3-AS1, ENSG00000258271, DMRTB1, MIF4GD-DT, LIN9, MIR1271, MATN1, SCGB1D2, HACD2, C14orf39, PPP2R2B-IT1, IRAG1-AS1, FAAP100, GPR108, ENSG00000253428, RNA5SP19,
KCNMA1-AS2, SLC28A3-AS1, RPL7AP74, PPP2R3B, ENSG00000234518, ENSG00000274903, ENSG00000280530, ENSG00000258253, NFE2L1-DT, ENSG00000234489, DUSP8, LOC101927413, LOC124900291, BAZ2A, DELE1, CD5, NUP35, HK2-DT, SMYD3-AS1, AC007998.4, ENSG00000278424, ENSG00000204685, LINC02393, YJU2, SLC25A6,
PRKG1-AS1, CLEC1B, LOC105369167, CUTALP, SPINK9, CCT6B, AC091564.3, EIF4EBP2, AL365356.1, ENSG00000223528, SLAMF1, RNA5SP180, RAB11FIP1, MB, ENSG00000253660, STX8, ENSG00000199786, ENSG00000231808, ACTR1A, SCD5, DPF3, VPS51P14, SERPINB1, ERI1, QRFP,
LOC644456, ENSG00000237494, U7, RPS3AP38, UCP1, CTAGE16P, ENSG00000252850, WBP1, ENSG00000276140, GOSR1, P2RY12, NTMT1, ENSG00000226666, SSBP3-AS1, MED15, LOC124900305, GNAS-AS1, ENSG00000226856, ENSG00000232342, LINC02831, ENSG00000223519, POLR2J2-UPK3BL1, CYBA, ENSG00000261549, ENSG00000267173,
POLR2J, HNRNPA1P34, LOC643381, CCT7P1, AC009630.3, ENSG00000259356, AC132872.3, ENSG00000177855, FGFR3, IRX4-DT, RETNLB, SEMA3B, VPS39, FGF1, KCNA4, AC011456.1, RPL21P29, COQ10B, DSCR8, DACH2, ANKRD27, ENSG00000262235, AC018445.1, BCYRN1, AC011479.2,
ENSG00000272692, JRKL, GPT2, PPP4R2P5, ADCK5, TPRG1, ENSG00000228323, RPL6P31, ACKR5, ATP11B, ENSG00000217746, SLC7A5-AS1, ABCA8, XYLB, UBOX5-AS1, CLEC4A, AC027335.1, RNU7-41P, ENSG00000250049, UBE2L5, ENSG00000235424, MIR219A1, COL11A1, MT1A, ZNF790-AS1,
ENSG00000275784, VIM-AS1, AC008808.2, AC090515.5, COPS6, ENSG00000267371, MTND6P5, AC096759.1, COMMD6P1, ENSG00000256283, SCGB2A2, AC005746.2, AL161757.2, MT-RNR2, AL035420.2, AC126175.2, MEIS3, SYPL2, RPL21P75, PRCP, RN7SKP10, LINC03053, ENSG00000251161, ENPP7P9, LINC02693,
GJB6, ENSG00000268230, LRRN3, ENSG00000229492, ENSG00000272617, PXK, KATNB1, ENSG00000241790, ENSG00000216425, RIC8A, SLC37A1, AL138899.1, ENSG00000272057, MIR4446, ENSG00000251322, SELENOT, CWF19L2, ENSG00000278215, AC022395.1, SAP130, ENSG00000233499, MESD, CKAP2, DOK4, OPLAH,
ENSG00000219085, ZFYVE21, ENSG00000237130, AL023806.2, ZNF804B, ENSG00000249740, AC024619.2, UBXN10-AS1, LINC02833, RNU2-17P, ENSG00000248571, ENSG00000279193, FARS2, ENSG00000182230, CYP11A1, ENSG00000278026, AC010198.1, MID1, SGK3, LOC124903422, TRPC7-AS1, EIF2A, ENSG00000186743, ENSG00000230300, LINC02015,
MOSPD3, SLITRK5, AC068196.1, PRUNE2, AP001267.1, ENSG00000225585, C2-AS1, NDUFC2-KCTD14, GALNT4, MPV17, LOC100421100, SNORD14C, RBFA, ENSG00000150076, ENSG00000229167, LCN1, AC006450.1, LMNB2, MIR4664, GZF1, TGFBR1, RALY, DBF4, ENSG00000216560, ABCD2,
FAM110A, TRAJ23, HRAS, RBM22P3, RMP64, MUC1, TVP23C-CDRT4, ENSG00000215483, AC022364.1, ADORA2B, WWOX-AS1, ENSG00000280041, ENSG00000270367, ABCF1, AP001025.1, ENSG00000241095, TPSP1, ANKRD18B, HLA-H, AL078645.1, CSPG4, KCNJ18, FKBP14, LOC101927434, SELENOM,
CDK8P1, GNAO1, SCLT1, STXBP4, PIN4, FRG1BP, CCDC106, DRG1, ARL6IP4, MIR4765, PMM1, ENSG00000253819, RNF212B, BLCAP, NECTIN2, MACROD2, DIRAS3, ATP6V1E1, GALNT18, IL23R, LOC105371143, ENSG00000254380, LOC124900352, DYNLL1, RNF152,
LOC100506929, PSMD6-AS2, AL157888.1, AC009268.2, AC016877.3, TCTN1, AP002336.2, TMEM220-AS1, AC007656.2, RNU6-1055P, ZC3H10, FOXO3, LINC01537, STYK1, LOC286083, TRAK1, KRT18P39, TBX5, RNU6-187P, BRF2, LINC00561, SLC9A5, MIR4429, MTARC1, LINC02009,
ABCA7, TOM1L1, GS1-279B7.1, KMO, MIR4520-2, RBM43, XPNPEP3, IGLON5, ADGRL4, AC104964.2, ENSG00000187695, LYAR, AP001178.3, STK31, EMP2, ENSG00000226166, RPL34P17, SPACA6-AS1, ENSG00000264914, SSR4, ZNF23, AL807757.2, LAMA3, ENSG00000278218, AC009133.4,
TSPAN11, TPK1, AC048382.1, MCC, ZNF781, B4GALNT3, ENSG00000180071, ENSG00000281008, ENSG00000226394, ANKRD1, LINC00886, RPL36AP26, ENSG00000213080, FOXC2, C19orf84, CDH3, PLBD1-AS1, ENSG00000255949, ECE1, PROSER2-AS1, GXYLT1P7, AL365318.1, CLTA, NBPF9, METTL13,
AC104985.1, CDR2L, AL713965.1, AC116021.1, FCAMR, C1QTNF6, ENSG00000265015, PITPNM3, EHD2, YWHAH, LOC780529, AP003086.1, ENSG00000234590, CLPTM1, LOC124904721, RNU6-674P, LOC100128362, ENSG00000263620, TMEM132E-DT, ECHS1, MIR378B, TRAV8-2, OR5B21, RBM47, AC009478.1,
AC079322.1, SIGIRR, SNORD54, ABCG2, PPIAP41, DDX55, ENSG00000206549, RBFOX2, ENSG00000260184, TTC17, CIROZ, ENSG00000279550, ADRA2B, SNORD12C, DUSP10, HMGB1P7, SDHB, SYVN1, ENSG00000277498, OVAAL, MIR3154, MAB21L1, BAZ1A-AS1, ENSG00000279089, ZNG1A,
PIK3CB, RPL7AP34, ENSG00000257763, CDCA4P3, ENSG00000229786, RN7SL1, LINC00163, TRBJ2-4, MYH16, ACTR3, AC018926.2, ENSG00000265061, GRIK1, DIP2B, EIF1AXP2, SLC6A8, NCAM1, ROS1, ENSG00000229989, ENSG00000279593, SORL1, VAC14, MBNL3, MDC1-AS1, RN7SL357P,
ENSG00000277013, LOC732229, ENSG00000253395, CFAP70, MAPK14, ENSG00000108958, COMMD6, C6orf132, TSPAN13, GABRB1, UBE2G2, ENSG00000258091, ENSG00000279892, ENSG00000272921, CEP170B, RNA5SP248, AL121796.1, CYP1B1, ENSG00000280083, CCZ1, AC068473.2, ENSG00000228976, LINC02236, AC027045.2, VWCE,
OSBP2, PGAM1P11, ENSG00000272884, RPL12P22, TLX3, AC125421.1, HTR3A, LOC124904553, RIPK4, RHOU, AL356019.1, SNORD8, AC093512.1, RNU6-833P, HOXA7, RNU7-84P, MRPL43, DCAF4, P4HTM, UBD, SIN3B, LOC124900521, PRR18, ZNF548, ENSG00000131152,
QTGAL, AP000240.1, ENSG00000226580, ENSG00000260774, MIR1322, JTBP1, ENSG00000185041, LOC124900315, ENSG00000271880, ZFP3-DT, LINC01315, DDX49, RNU6ATAC9P, PCDHA12, ENSG00000269038, MIR136, BMAL2, ENSG00000220635, ADNP-AS1, MIR194-2HG, LOC100286962, TMEM92-AS1, SLITRK2, TMEM134, SLC6A18,
AP000345.2, TOX3, PIP4P1, ENSG00000176700, LOC101929308, PHOSPHO1, EFNB2, AC022784.2, OR4K2, SIRPB3P, FBXO32, CAMK2A, TM7SF2, ENSG00000257359, GAS2, RNU6-63P, ENTPD4, IGF2BP2-AS1, PSENEN, AC006076.1, ENSG00000105988, ENSG00000262262, ISY1, LCORL, RALBP1P1,
LINC02404, RPP38, AL121790.1, MIR4762, MAPK9, LRCH2, RPL35AP17, INTS10, NCKAP1, AC009318.2, CNGB3, LILRB5, ENSG00000254140, RNU6-393P, ENSG00000242358, GLYATL2, LOC101928499, AC005549.1, GP6, TAS2R7, NT5C1B-RDH14, EVPL, ENSG00000256276, CLDN15, AC093227.1,
TMEM170B, LINC02221, ECEL1P2, LCE1E, RNA5SP145, METTL1, TFEC, MSH3, ENSG00000273015, RPS12, ENSG00000256975, AC006026.3, AP2B1, PCAT5, PPP1R13L, ADNP, ATP6V0B, AC008870.1, ATG2B, ENSG00000254197, ENSG00000197376, AC133634.1, AC007314.1, RNU2-4P, RPS3P2

Factor: FOXA2 (forkhead box A2)
